Organism: Homo sapiens
Source: Harmonizome dataset Reactome Pathways
Set type: pathway
Association: protein-pathway associations from curated pathways
Measurement: association by literature curation

Genes (12):
RPA2 RPA3 POLD3 LIG1 POLD4 POLD1 APEX1 FEN1 POLD2 DNA2 RPA1 PCNA

Gene list: Processive synthesis on the C-strand of the telomere
Link: http://www.reactome.org/PathwayBrowser/#/R-HSA-174414
